AP5Z1
Homo sapiens, miEAA, miRTarBase mature

microRNAs (38):
hsa-miR-140-3p, hsa-miR-4691-3p, hsa-miR-518a-5p, hsa-miR-15a-5p, hsa-miR-25-3p, hsa-miR-137-3p, hsa-miR-1908-5p, hsa-miR-6787-5p, hsa-miR-4530, hsa-miR-449b-3p, hsa-miR-128-2-5p, hsa-miR-92b-3p, hsa-miR-195-5p, hsa-miR-6825-5p, hsa-miR-367-3p, hsa-miR-744-5p, hsa-miR-451b, hsa-miR-3689d, hsa-miR-4743-5p, hsa-miR-551b-3p, hsa-miR-6851-5p, hsa-miR-424-5p, hsa-miR-527, hsa-miR-16-5p, hsa-miR-663a,
hsa-miR-128-1-5p, hsa-miR-6134, hsa-miR-6799-5p, hsa-miR-6838-5p, hsa-miR-548aw, hsa-miR-92a-3p, hsa-miR-551a, hsa-miR-363-3p, hsa-miR-15b-5p, hsa-miR-6089, hsa-miR-6877-5p, hsa-miR-32-5p, hsa-miR-497-5p
